Organism: Homo sapiens
Source: Human Phenotype Ontology gene annotations

Genes with this phenotype in their diseases (32):
- METTL27 (methyltransferase like 27): Williams syndrome (ORPHA:904, frequent)
- STX1A (syntaxin 1A): Williams syndrome (ORPHA:904, frequent)
- TMEM270 (transmembrane protein 270): Williams syndrome (ORPHA:904, frequent)
- NOS3 (nitric oxide synthase 3): Moyamoya Disease 8 (OMIM:621469, 1/1)
- VPS37D (VPS37D subunit of ESCRT-I): Williams syndrome (ORPHA:904, frequent)
- ELN (elastin): Williams syndrome (ORPHA:904, frequent)
- HLA-B (major histocompatibility complex, class I, B): Takayasu arteritis (ORPHA:3287, very frequent)
- MLX (MAX dimerization protein MLX): Takayasu arteritis (ORPHA:3287, very frequent)
- FKBP6 (FKBP prolyl isomerase family member 6 (inactive)): Williams syndrome (ORPHA:904, frequent)
- ATP7A (ATPase copper transporting alpha): Menkes disease (ORPHA:565, frequent)
- GTF2IRD2 (GTF2I repeat domain containing 2): Williams syndrome (ORPHA:904, frequent)
- EIF4H (eukaryotic translation initiation factor 4H): Williams syndrome (ORPHA:904, frequent)
- DNAJC30 (DnaJ heat shock protein family (Hsp40) member C30): Williams syndrome (ORPHA:904, frequent)
- PCNT (pericentrin): Microcephalic osteodysplastic primordial dwarfism type II (ORPHA:2637, occasional)
- YY1AP1 (YY1 associated protein 1): Grange syndrome (ORPHA:79094, very frequent)
- TBL2 (transducin beta like 2): Williams syndrome (ORPHA:904, frequent)
- NCF1 (neutrophil cytosolic factor 1): Williams syndrome (ORPHA:904, frequent)
- ABCC6 (ATP binding cassette subfamily C member 6): arterial calcification, generalized, of infancy, 1 (OMIM:208000); Pseudoxanthoma elasticum (ORPHA:758, very frequent)
- ENPP1 (ectonucleotide pyrophosphatase/phosphodiesterase 1): arterial calcification, generalized, of infancy, 1 (OMIM:208000); Pseudoxanthoma elasticum (ORPHA:758, very frequent)
- BAZ1B (bromodomain adjacent to zinc finger domain 1B): Williams syndrome (ORPHA:904, frequent)
- RFC2 (replication factor C subunit 2): Williams syndrome (ORPHA:904, frequent)
- ADA2 (adenosine deaminase 2): Sneddon syndrome (ORPHA:820, very frequent)
- GTF2IRD1 (GTF2I repeat domain containing 1): Williams syndrome (ORPHA:904, frequent)
- CLIP2 (CAP-Gly domain containing linker protein 2): Williams syndrome (ORPHA:904, frequent)
- GTF2I (general transcription factor IIi): Williams syndrome (ORPHA:904, frequent)
- SLC2A10 (solute carrier family 2 member 10): Arterial tortuosity syndrome (ORPHA:3342, very frequent)
- IL12B (interleukin 12B): Takayasu arteritis (ORPHA:3287, very frequent)
- ARL6IP6 (ARF like GTPase 6 interacting protein 6): Cutis marmorata telangiectatica congenita (ORPHA:1556, occasional)
- NOTCH3 (notch receptor 3): CADASIL (ORPHA:136, occasional)
- LIMK1 (LIM domain kinase 1): Williams syndrome (ORPHA:904, frequent)
- GNA11 (G protein subunit alpha 11): Cutis marmorata telangiectatica congenita (ORPHA:1556, occasional)
- BUD23 (BUD23 rRNA methyltransferase and ribosome maturation factor): Williams syndrome (ORPHA:904, frequent)

Further genes annotated to more specific terms (75):
- ABCA1 (ATP binding cassette subfamily A member 1)
- ABCG5 (ATP binding cassette subfamily G member 5)
- ABCG8 (ATP binding cassette subfamily G member 8)
- ACTA2 (actin alpha 2, smooth muscle)
- ADIPOQ (adiponectin, C1Q and collagen domain containing)
- AEBP1 (AE binding protein 1)
- AGXT (alanine--glyoxylate aminotransferase)
- ANO1 (anoctamin 1)
- APOA1 (apolipoprotein A1)
- APOA2 (apolipoprotein A2)
- APOB (apolipoprotein B)
- APOE (apolipoprotein E)
- BRCC3 (BRCA1/BRCA2-containing complex subunit 3)
- CELA2A (chymotrypsin like elastase 2A)
- CEP19 (centrosomal protein 19)
- CYP27A1 (cytochrome P450 family 27 subfamily A member 1)
- CYP7A1 (cytochrome P450 family 7 subfamily A member 1)
- EFEMP2 (EGF-like fibulin extracellular matrix protein 2)
- EPHX2 (epoxide hydrolase 2)
- ERCC6 (ERCC excision repair 6, chromatin remodeling factor)
- ERCC8 (ERCC excision repair 8, CSA ubiquitin ligase complex subunit)
- ESR1 (estrogen receptor 1)
- FBN1 (fibrillin 1)
- FIG4 (FIG4 phosphoinositide 5-phosphatase)
- FOXE3 (forkhead box E3)
- GEMIN4 (gem nuclear organelle associated protein 4)
- GHR (growth hormone receptor)
- GPIHBP1 (glycosylphosphatidylinositol anchored high density lipoprotein binding protein 1)
- HEY2 (hes related family bHLH transcription factor with YRPW motif 2)
- HTRA1 (HtrA serine peptidase 1)
- JAG1 (jagged canonical Notch ligand 1)
- JAK2 (Janus kinase 2)
- KIF1B (kinesin family member 1B)
- LDLR (low density lipoprotein receptor)
- LDLRAP1 (low density lipoprotein receptor adaptor protein 1)
- LIPC (lipase C, hepatic type)
- LMNA (lamin A/C)
- LOX (lysyl oxidase)
- LRP6 (LDL receptor related protein 6)
- MAT2A (methionine adenosyltransferase 2A)
- MAX (MYC associated transcriptional regulator X)
- MEF2A (myocyte enhancer factor 2A)
- MFAP5 (microfibril associated protein 5)
- MLXIPL (MLX interacting protein like)
- MPL (MPL proto-oncogene, thrombopoietin receptor)
- MYH11 (myosin heavy chain 11)
- MYLK (myosin light chain kinase)
- NF1 (neurofibromin 1)
- PCSK9 (proprotein convertase subtilisin/kexin type 9)
- PNPLA2 (patatin like domain 2, triacylglycerol lipase)
- POU3F4 (POU class 3 homeobox 4)
- PPARG (peroxisome proliferator activated receptor gamma)
- PPP1R17 (protein phosphatase 1 regulatory subunit 17)
- PRKG1 (protein kinase cGMP-dependent 1)
- RET (ret proto-oncogene)
- SERPIND1 (serpin family D member 1)
- SLC6A1 (solute carrier family 6 member 1)
- SLC6A11 (solute carrier family 6 member 11)
- SMAD2 (SMAD family member 2)
- SMAD3 (SMAD family member 3)
- SMAD4 (SMAD family member 4)
- SMPD1 (sphingomyelin phosphodiesterase 1)
- STAT1 (signal transducer and activator of transcription 1)
- TGFB2 (transforming growth factor beta 2)
- TGFB3 (transforming growth factor beta 3)
- TGFBR1 (transforming growth factor beta receptor 1)
- TGFBR2 (transforming growth factor beta receptor 2)
- THPO (thrombopoietin)
- THSD4 (thrombospondin type 1 domain containing 4)
- TMEM127 (transmembrane protein 127)
- VAC14 (VAC14 component of PIKFYVE complex)
- VHL (von Hippel-Lindau tumor suppressor)
- XYLT1 (xylosyltransferase 1)
- XYLT2 (xylosyltransferase 2)
- ZNF687 (zinc finger protein 687)

Phenotype: Arterial stenosis
Narrowing or constriction of the inner surface (lumen) of an artery.
Identifier: HP:0100545
Synonyms: Narrowing of an artery
Parent terms: is a Abnormal systemic arterial morphology
Child terms with annotated genes: Coronary artery atherosclerosis (58); Renal artery stenosis (26); Peripheral arterial stenosis (33); Carotid artery stenosis (7)
